dengue hemorrhagic fever
Rattus norvegicus, Alliance of Genome Resources disease annotations

A dengue disease that occurs when a person experiences a second infection with a heterologous Dengue virus (Orthoflavivirus denguei) serotype, which is transmitted by Aedes mosquito bite. The infection has symptom hemorrhagic lesions of the skin, has symptom thrombocytopenia, has symptom reduction in the fluid part of the blood, and has symptom high fever. Four distinct Dengue virus serotypes have been identified.

Identifier: DOID:12206
Synonyms: dengue haemorrhagic fever; DHF; hemorrhagic dengue; Philippine Hemorrhagic Fever; severe dengue; Singapore hemorrhagic fever
Parent terms: is a dengue disease
Evidence codes: IEA electronic annotation

Associated genes (15):
- Ifnl1 (interferon, lambda 1): implicated via orthology, IEA based on IFNL1 (Hsa)
- Il21 (interleukin 21): marker via orthology, IEA based on IL21 (Hsa)
- Fcgr2a (Fc gamma receptor 2A): implicated via orthology, IEA based on FCGR2A (Hsa)
- Slc6a4 (solute carrier family 6 member 4): implicated via orthology, IEA based on SLC6A4 (Hsa)
- Cd209e (CD209e molecule): implicated via orthology, IEA based on CD209 (Hsa)
- Cd209d (CD209d molecule): implicated via orthology, IEA based on CD209 (Hsa)
- Cd209al1 (CD209a molecule like 1): implicated via orthology, IEA based on CD209 (Hsa)
- Cd209al3 (CD209a molecule like 3): implicated via orthology, IEA based on CD209 (Hsa)
- Kir3dl1 (killer cell immunoglobulin like receptor, three Ig domains and long cytoplasmic tail 1): implicated via orthology, IEA based on KIR3DS1 (Hsa)
- Cd209c (CD209c molecule): implicated via orthology, IEA based on CD209 (Hsa)
- Cd209a (CD209a molecule): implicated via orthology, IEA based on CD209 (Hsa)
- Cd209el1 (CD209e molecule like 1): implicated via orthology, IEA based on CD209 (Hsa)
- Fcgr2al1 (Fc gamma receptor 2A like 1): implicated via orthology, IEA based on FCGR2A (Hsa)
- Tap2 (transporter 2, ATP binding cassette subfamily B member): implicated via orthology, IEA based on TAP2 (Hsa)
- Cd1d1 (CD1d1 molecule): marker via orthology, IEA based on CD1D (Hsa)
